Human rhinovirus B72 1D
Homo sapiens, Enrichr library Virus-Host PPI P-HIPSTer 2020

Set type: human proteins that interact, or are predicted to interact, with a virus or viral protein
Resource: http://phipster.org/

Genes (43):
ARHGEF4 ATM B2M BAG3 BRCA1 CD101 CD4 CD79B CD8A CD8B CSNK2A1 CTLA4 DIAPH1 ELAVL1 EP300 EVL EZR FASLG FMNL1 FN1 GRB2 HAPLN1 ICAM1 ICOS IGSF3
JAML KIR3DS1 LILRB1 LILRB2 MPZL3 NPM1 SCN2B SRC SRPK2 STAT1 STAT3 SUMO1 TIMD4 TRGV3 VARS1 VCAM1 VSTM2B YLPM1
